# GUVACINE

Organism: Homo sapiens
Source: Probes & Drugs

Targets (6):
- SLC6A11 (solute carrier family 6 member 11): inhibitor; cellular pActivity 4.59
- SLC6A1 (solute carrier family 6 member 1): inhibitor; biochemical pActivity 4.85; cellular pActivity 4.85
- SLC6A13 (solute carrier family 6 member 13): inhibitor; biochemical pActivity 4.18; cellular pActivity 4.36
- BLM (BLM RecQ like helicase): biochemical pActivity 7.3
- TSHR (thyroid stimulating hormone receptor): biochemical pActivity 4.4
- SLC6A12 (solute carrier family 6 member 12): inhibitor
